Organism: Mus musculus
Source: Alliance of Genome Resources disease annotations
Evidence codes: IEA electronic annotation

Associated genes (1):
- Nefl (neurofilament, light polypeptide): implicated via orthology, IEA based on NEFL (Hsa)

Disease: Charcot-Marie-Tooth disease dominant intermediate G
A Charcot-Marie-Tooth disease intermediate type that has material basis in heterozygous mutation in the NEFL gene on chromosome 8p21.
Identifier: DOID:0080294
Parent terms: is a Charcot-Marie-Tooth disease intermediate type; is a autosomal dominant disease
